Curated gene-disease associations, DisGeNET
Organism: Homo sapiens

MITOCHONDRIAL DNA DEPLETION SYNDROME 12A (CARDIOMYOPATHIC TYPE), AUTOSOMAL DOMINANT: SLC25A4
MITOCHONDRIAL DNA DEPLETION SYNDROME 12B (CARDIOMYOPATHIC TYPE), AUTOSOMAL RECESSIVE: SLC25A4
MITOCHONDRIAL DNA DEPLETION SYNDROME 14 (CARDIOENCEPHALOMYOPATHIC TYPE): OPA1
MITOCHONDRIAL DNA DEPLETION SYNDROME 15 (HEPATOCEREBRAL TYPE): TFAM
MITOCHONDRIAL DNA DEPLETION SYNDROME 2 (MYOPATHIC TYPE): TK2
MITOCHONDRIAL DNA DEPLETION SYNDROME 3: DGUOK
MITOCHONDRIAL DNA DEPLETION SYNDROME 3 (HEPATOCEREBRAL TYPE): DGUOK
MITOCHONDRIAL DNA DEPLETION SYNDROME 4B (MNGIE TYPE): POLG
MITOCHONDRIAL DNA DEPLETION SYNDROME 5 (ENCEPHALOMYOPATHIC WITH OR WITHOUT METHYLMALONIC ACIDURIA): SUCLA2, TYMP
MITOCHONDRIAL DNA DEPLETION SYNDROME 8A (ENCEPHALOMYOPATHIC TYPE WITH RENAL TUBULOPATHY): RRM2B
MITOCHONDRIAL DNA DEPLETION SYNDROME 8B (MNGIE TYPE): RRM2B
MITOCHONDRIAL DNA DEPLETION SYNDROME 9 (ENCEPHALOMYOPATHIC TYPE WITH METHYLMALONIC ACIDURIA): SUCLG1
MITOCHONDRIAL MYOPATHY AND SIDEROBLASTIC ANEMIA: PUS1, YARS2
MITOCHONDRIAL MYOPATHY, INFANTILE, TRANSIENT: TRNE, TRMU
MITOCHONDRIAL MYOPATHY, LETHAL, INFANTILE: TRNT
MITOCHONDRIAL NEUROGASTROINTESTINAL ENCEPHALOPATHY SYNDROME: TYMP, RRM2B, POLG
MITOCHONDRIAL PYRUVATE CARRIER DEFICIENCY: MPC1
MITOCHONDRIAL SHORT-CHAIN ENOYL-CoA HYDRATASE 1 DEFICIENCY: ECHS1
MITRAL VALVE PROLAPSE, MYXOMATOUS 2: DCHS1
MOHR-TRANEBJAERG SYNDROME: TIMM8A, TBP
MONOCARBOXYLATE TRANSPORTER 1 DEFICIENCY: SLC16A1
MONONEUROPATHY OF THE MEDIAN NERVE, MILD: SH3TC2
MORBID OBESITY AND SPERMATOGENIC FAILURE: CEP19
MORM syndrome: INPP5E
MOSAIC VARIEGATED ANEUPLOIDY SYNDROME 2: CEP57
MOSAIC VARIEGATED ANEUPLOIDY SYNDROME 3: TRIP13
MOYAMOYA 6 WITH ACHALASIA: GUCY1A1
MOYAMOYA DISEASE 2: RNF213
MOYAMOYA DISEASE 3: MYMY3
MOYAMOYA DISEASE 4 WITH SHORT STATURE, HYPERGONADOTROPIC HYPOGONADISM, AND FACIAL DYSMORPHISM: BRCC3
MOYAMOYA DISEASE 5: ACTA2
MOYAMOYA DISEASE 6 WITH OR WITHOUT ACHALASIA: GUCY1A1
MPTP Poisoning: INS
MPTP-Induced Degeneration of the Striatum: INS
MT-ATP6-related mitochondrial spastic paraplegia: ATP6
MUCOLIPIDOSIS II ALPHA/BETA (disorder): GNPTAB
MUCOPOLYSACCHARIDOSIS-PLUS SYNDROME: VPS33A
MULTICYSTIC RENAL DYSPLASIA, BILATERAL: TBX18, HNF1B
MULTIPLE CONGENITAL ANOMALIES-HYPOTONIA-SEIZURES SYNDROME 1: PIGN
MULTIPLE CONGENITAL ANOMALIES-HYPOTONIA-SEIZURES SYNDROME 2: PIGA
